Organism: Homo sapiens
Source: Harmonizome dataset CTD Gene-Chemical Interactions
Set type: chemical
Association: gene-chemical associations by manual literature curation
Measurement: association by literature curation

Genes (14):
AKT1, ATP1A1, CCNE1, CDK2, CDKN1A, CDKN1B, FGF10, KLF2, LMNA, MAPK1, MAPK3, MMP9, RB1, RBL2

Set: FTI 277
Link: http://ctdbase.org/detail.go?type=chem&acc=C096856
